Organism: Homo sapiens
Source: DSigDB
Evidence: ChEMBL activity

Targets (1):
- THRB (thyroid hormone receptor beta): Potency 15848.9 nM

Compound: 3-(dimethylamino)-1-(4-hexylphenyl)propan-1-one
